Organism: Homo sapiens
Source: Harmonizome dataset CTD Gene-Chemical Interactions
Set type: chemical
Association: gene-chemical associations by manual literature curation
Measurement: association by literature curation

Genes (7):
- ALDH3A1 (aldehyde dehydrogenase 3 family member A1)
- AKR1B1 (aldo-keto reductase family 1 member B)
- ALDH1A2 (aldehyde dehydrogenase 1 family member A2)
- ALDH7A1 (aldehyde dehydrogenase 7 family member A1)
- ALDH2 (aldehyde dehydrogenase 2 family member)
- ALDH1A1 (aldehyde dehydrogenase 1 family member A1)
- ALDH3B1 (aldehyde dehydrogenase 3 family member B1)

Set: n-hexanal
Link: http://ctdbase.org/detail.go?type=chem&acc=C010463
